# NDH-1 iModulon

Organism: Escherichia coli K-12 MG1655
Source: iModulonDB, dataset precise815
Method: independent component analysis of an RNA expression compendium
Expression variance explained: 0.14%

Member genes:
- nuoN (b2276): NADH:quinone oxidoreductase subunit N [Energy production and conversion]
- nuoM (b2277): NADH:quinone oxidoreductase subunit M [Energy production and conversion]
- nuoL (b2278): NADH:quinone oxidoreductase subunit L [Energy production and conversion]
- nuoK (b2279): NADH:quinone oxidoreductase subunit K [Energy production and conversion]
- nuoJ (b2280): NADH:quinone oxidoreductase subunit J [Energy production and conversion]
- nuoI (b2281): NADH:quinone oxidoreductase subunit I [Energy production and conversion]
- nuoH (b2282): NADH:quinone oxidoreductase subunit H [Energy production and conversion]
- nuoG (b2283): NADH:quinone oxidoreductase subunit G [Energy production and conversion]

Category: Energy Metabolism
